temazepam
Homo sapiens, DSigDB

Evidence: text mining of abstracts

Genes named with it (1):
- CYREN (cell cycle regulator of NHEJ): PMID 21046152, 22385144, 23867553, 24966841, 24133224, 21723397
